Transcription factor: ADNP (activity dependent neuroprotector homeobox)
Species: Homo sapiens
Database: ChEA3 tissue library, prostate
Content: genes co-expressed with the factor in samples of this tissue

Co-expressed genes (300):
SON, VAPB, RALGAPB, AKAP11, PRR14L, RABEP1, NCOA6, LSM14A, SRSF6, IREB2, AFF4, UBXN2B, LATS1, USP7, ZNF664, SS18L1, TAF4, NUFIP2, PAFAH1B1, NSD1, SCAF8, MBTD1, YTHDC2, ZNF507, UBXN7,
PAPOLA, PURB, NF1, SLAIN2, ZNF207, RNF38, ARID2, ZCCHC14, CNOT6, MOB1B, HNRNPA3, SETD5, SPIN1, PDS5A, SYNRG, AP1G1, TSLIG3B, FMR1, MARCHF6, BICRAL, NPEPPS, ZNF84, ATOSA, LARP1, SHTN1,
HELZ, RFX7, GSK3B, FKTN, SUZ12, QSER1, DDX42, ZBTB26, PABPC1, WNK1, RBM12, KIAA1958, CPSF6, ZNF721, MRTFB, TET3, MTX3, ZNF510, RABGAP1, SCAF11, HNRNPA2B1, DIDO1, ATP11B, MAP3K2, ARFGEF3,
PUM2, MSI2, MKLN1, SYNJ1, ZNF148, WWP1, SMG7, MED1, USF3, DDX6, CHIC1, ZNF217, BMPR2, ZKSCAN1, GTF2I, TOP1, DDX3X, TMEM131, ZNF708, IFNAR1, UBE3A, ATRX, ZNF260, ZNF770, SLX4IP,
ZHX3, CHAMP1, SCARB2, TLK1, TNKS, RBAK, UBE2K, ZNF146, RBM12B, PHF10, PCMTD2, VPS13A, DDX17, BRAF, OGA, FAM168B, UBN2, PABIR2, NFXL1, NFAT5, ANKHD1-EIF4EBP3, PSMD10P1, BCOR, BCLAF1, PAK2,
ACACA, MBTPS2, ZNF189, KDM3B, MTCL2, MATR3, DENND11, R3HDM1, ZNF318, SPIN3, KIAA0232, DNAJC13, TP53INP1, DENND4C, FAM120A, CAPRIN1, CCP110, BRWD1, USP34, ADAM10, SLC25A36, SMCHD1, ZFYVE16, ZCCHC2, ZNF780B,
GSE1, USP14, FAM13B, KMT2C, GUF1, SEC23IP, RBM39, REST, BCL2L11, ZFP28, PRPF8, FAM199X, ZBTB21, FOXA1, LARP4B, MSL2, KIDINS220, CDK12, UBP1, ARHGAP35, GXYLT1, JADE3, ARFGEF1, PRRC1, TTC3,
EP300, SYNCRIP, NR2C2, RLIM, AL354822.1, ZBTB44, OGT, DCTN4, SECISBP2L, PHC3, ZNF606, BRD3, ZDHHC21, STRBP, WDFY3, CUL4B, PHKB, RELCH, HNRNPH1, TNRC6B, WDR26, PIK3C2A, ZNF652, CMTM4, PBRM1,
PIAS1, KIF3B, KIAA1671, HUWE1, FERP1, PIK3CB, ARHGEF12, ADNP2, ZBED4, FZD3, ARL5A, RAB22A, TMED8, ZNF565, GSPT1, XRN1, ATP7A, IPO8, TBL1XR1, JMY, PPM1A, TMEM168, ZNF528, PRRC2B, UTP14C,
TC2N, CHORDC1, KAT6A, IKZF5, WAC, TTC3P1, SOCS7, UBE4A, RALGAPA1, RANBP2, DIP2B, VWA8, CHD6, RC3H2, NCOA1, PPP3CA, MAML1, SEC24A, CDC42BPA, RPS6KB1, MED13, BLTP3B, TBC1D9, FRG1BP, STEAP2,
AFF1, ASXL2, GOLGB1, LCOR, TAB3, MORC2, ZDHHC23, SENP6, PICALM, PLAGL2, ATG2B, ARFGEF2, STAU1, HIPK2, PTAR1, SERINC3, EWSR1, ZNF107, PCMTD1, MTMR1, LARP4, FAR1, USP46, PANK3, SERINC5,
VN1R83P, ANK3, CCDC6, ZNF518B, TNRC6A, GUCY1A1, CNOT1, UBQLN1, GTF3C4, GCNT7, SBNO1, PLCB4, TMTC2, ANKFY1, ICE2, DCAF16, TOP2B, TBC1D5, TOB1, SP3, KIF5B, AVL9, ZBTB34, ZBTB5, TXLNGY
